Notch-HLH transcription pathway
Homo sapiens, Harmonizome dataset Reactome Pathways

Link: http://www.reactome.org/PathwayBrowser/#/R-HSA-350054
Set type: pathway
Association: protein-pathway associations from curated pathways
Measurement: association by literature curation

Genes (13):
- SNW1 (SNW domain containing 1)
- NOTCH4 (notch receptor 4)
- NOTCH1 (notch receptor 1)
- NOTCH2 (notch receptor 2)
- RBPJ (recombination signal binding protein for immunoglobulin kappa J region)
- MAML1 (mastermind like transcriptional coactivator 1)
- MAMLD1 (mastermind like domain containing 1)
- NOTCH3 (notch receptor 3)
- KAT2A (lysine acetyltransferase 2A)
- MAML2 (mastermind like transcriptional coactivator 2)
- MAML3 (mastermind like transcriptional coactivator 3)
- CREBBP (CREB binding lysine acetyltransferase)
- KAT2B (lysine acetyltransferase 2B)
